Organism: Caenorhabditis elegans
Source: Alliance of Genome Resources disease annotations
Evidence codes: IEA electronic annotation; IMP mutant phenotype

Associated genes (3):
- dna-2 (DNA replication ATP-dependent helicase/nuclease DNA2): implicated via orthology, IEA based on DNA2 (Sce)
- him-6 (RecQ-like DNA helicase blm-1): implicated, IMP (e1423) PMID:15143192; IMP (ok412) PMID:15143192 | implicated via orthology, IEA based on BLM (Hsa), Blm (Dme), Blm (Mmu), SGS1 (Sce)
- ZK1248.11 (E3 SUMO-protein ligase NSE2): implicated via orthology, IEA based on Nsmce2 (Mmu)

Disease: Bloom syndrome
A syndrome characterized by sun sensitivity, short stature, predisposition to the development of cancer and genomic instability.
Identifier: DOID:2717
Synonyms: BLM; BLM-RELATED CONDITION; Bloom's syndrome; Bloom-Torre-Machacek syndrome; BLS; BS
Parent terms: is a autosomal recessive disease; is a DNA Repair-Deficiency Disorders; is a Microcephaly, Growth Restriction, and Increased Sister Chromatid Exchange
